# chemical compound accumulation: decreased (S-adenosyl-L-methionine)

Organism: Saccharomyces cerevisiae S288C
Source: Saccharomyces Genome Database phenotype annotations

Genes whose perturbation gives this phenotype (1):
- YLR122C (uncharacterized protein): null, classical genetics, minimal, intracellular levels of SAM are reduced to approximately half of that observed in wt cells grown in  PMID:40930839

Parent terms: is a chemical compound accumulation: decreased
